Organism: Mus musculus
Source: miEAA, GO Annotations indirect mature

microRNAs (6):
mmu-let-7d-5p mmu-miR-124-3p mmu-miR-205-5p mmu-miR-21a-3p mmu-miR-7a-1-3p mmu-miR-7a-2-3p

microRNA set: regulation of locomotion (GO:0040012)
